mitochondrial ATP synthesis coupled electron transport
Macaca mulatta, Gene Ontology annotations

The transfer of electrons through a series of electron donors and acceptors, generating energy that is ultimately used for synthesis of ATP, as it occurs in the mitochondrial inner membrane or chloroplast thylakoid membrane.

Identifier: GO:0042775
Parent terms: is a ATP synthesis coupled electron transport
Child terms with annotated genes: mitochondrial electron transport, NADH to ubiquinone (27); mitochondrial electron transport, succinate to ubiquinone (7); mitochondrial electron transport, ubiquinol to cytochrome c (11); mitochondrial electron transport, cytochrome c to oxygen (21)
Aspect: biological process
Evidence codes: IBA biological aspect of ancestor; IEA electronic annotation

Genes annotated directly (3):
- NDUFV1 (NADH:ubiquinone oxidoreductase core subunit V1): involved in, IEA
- NDUFA12 (NADH:ubiquinone oxidoreductase subunit A12): involved in, IEA
- NDUFV3 (NADH:ubiquinone oxidoreductase subunit V3): involved in, IBA; IEA

Further genes annotated to more specific terms (63):
A0A1D5RE69, A0A1D5RG69, A0A5F7Z7D4, A0A5F7ZJ50, A0A5F8AKN5, A0A5K1VQ37, COX3, COX4I1, COX4I2, COX5A, COX5B, COX6A2, COX6C, COX7A1, COX7A2, COX7A2L, COX7B, COX7B2, COX7C, COX8A, COX8C, CYC1, CYCS, CYTB, F7G769,
LOC696956, LOC700087, LOC701966, LOC702309, LOC705178, LOC707227, LOC711326, LOC721639, MBD3, ND2, ND3, ND4, ND5, NDUFA10, NDUFA11, NDUFA8, NDUFB2, NDUFB3, NDUFB6, NDUFB8, NDUFB9, NDUFC2, NDUFS1, NDUFS2, NDUFS3,
NDUFS6, NDUFS7, NDUFS8, NDUFV2, SDHA, SDHAF2, SDHC, SDHD, TOPORS, UQCR11, UQCRB, UQCRH, UQCRQ
